# GOBP_POSITIVE_REGULATION_OF_ADAPTIVE_IMMUNE_RESPONSE

Organism: Homo sapiens
Source: MSigDB 2026.2.Hs, GO biological process

positive regulation of adaptive immune response

Members (111):
AKIRIN2, ARID5A, AZGP1, B2M, BRD2, BRD4, BTK, CARD9, CCR2, CD1A, CD1B, CD1C, CD1D, CD1E, CD226, CD4, CD55, CD7, CD81, CLCF1, CLEC6A, CLEC7A, CYRIB, DENND1B, EIF2AK4,
EP300, FADD, FBXO38, FZD5, HLA-A, HLA-B, HLA-C, HLA-DRA, HLA-DRB1, HLA-DRB3, HLA-E, HLA-F, HLA-G, HLA-H, HMCES, HSPD1, IL12A, IL12B, IL12RB1, IL18, IL18R1, IL1B, IL1R1, IL23A, IL23R,
IL4, IL40, IL6, IL6ST, KLHL22, KMT5B, KMT5C, MAD2L2, MALT1, MAP3K7, MIR21, MLH1, MR1, MSH2, NECTIN2, NFKBID, NFKBIZ, NLRP10, NLRP3, NMU, OPA1, PAXIP1, PLA2G4A, PMS2, PRKAA1,
PRKCQ, PRKCZ, PVR, PYCARD, RAET1E, RAET1G, RAET1L, RIF1, RSAD2, SASH3, SECTM1, SHLD1, SHLD2, SHLD3, SIRT1, SKAP1, SLAMF1, SLC11A1, SLC22A13, STX7, TBX21, TFRC, TGFB1, TNFSF13, TNFSF4,
TP53BP1, TRAF2, TRAF6, TREM2, ULBP1, ULBP2, ULBP3, XCL1, YWHAG, ZBTB1, ZP3

Exact source: GO:0002821
